Organism: Homo sapiens
Source: GenCC gene-disease validity submissions

Genes (1):
- TASP1 (taspase 1): moderate (autosomal recessive, Ambry Genetics); strong (autosomal recessive, Labcorp Genetics (formerly Invitae)) PMID:16951254 PMID:29633245; strong (autosomal recessive, PanelApp Australia) PMID:31209944 PMID:31350873; strong (autosomal recessive, G2P) PMID:31209944 PMID:35512351

Disease: Suleiman-El-Hattab syndrome
Identifier: MONDO:0033532
